ZNF597 (zinc finger protein 597)
Homo sapiens, ChEA3 tissue library, ovary

Content: genes co-expressed with the factor in samples of this tissue

Co-expressed genes (300):
ZUP1, AC004019.10, AC009963.6, RP11-430L17.1, RP11-22B10.3, APIP, RP11-1074O12.1, RP4-714D9.4, DORIP1, SOCS5P4, AC092106.1, DYNLT2, RP11-257I8.1, RP11-478B9.3, ZNF281, RP11-49I11.2, RP11-673D15.8, BNIP3P29, RAB41, HSPA8P18, SETP5, TYW3, IL33R, HNRNPA1P13, ZNF182,
DND1, RP11-159H10.1, COX6CP8, AC105402.2, MTCO3P17, ZNF849P, MED7, RHEBP1, COA1, MTND2P40, RP11-332O19.2, RP3-405J10.5, RPL17P26, RP11-359H18.2, NPM1P24, VCPKMT, PIGB, HNRNPKP3, TMX2P1, RP11-50E11.2, OCLM, DCAF13P3, HSPA14, SETP14, RP11-729L2.2,
RP11-481A20.10, AL121657.4, POLR3C, PDCL3P4, NPM1P28, MTND6P4, RPL12P14, WASH4P, OTUD3, BRCC3, RPL31P58, RP11-27I1.4, RP11-2G17.1, BTBD10P2, ETF1P1, NEIL3, SEPTIN14P12, RP11-484D2.3, RAB39A, AGGF1P2, AC007326.9, RP11-474L11.5, AC124914.3, GMEB1, RPL5P18,
RPS18P9, IL6STP1, CDIN1, RP11-18B3.3, HSPA8P9, HSPA8P11, AC005776.1, FAM133CP, RP1-152L7.5, RPL21P32, RP11-317B7.2, HNRNPA1P11, RP11-107K17.2, CALM2P4, RP3-415N12.1, CBX3P9, HIGD1C, RPL21P127, RP11-310H4.6, RP11-42O15.2, AC006328.1, AC012005.2, KATNA1, ZNF736P8Y, USP46,
AGGF1P3, CTD-2083E4.5, MTND1P34, MSANTD4, CTA-415G2.2, THAP12P2, USP9YP21, KRABD2, RP11-5A11.2, HNRNPA1P73, RPS13P2, NPM1P48, CNOT6LP1, EHBP1, RP13-93L13.1, RPS10P3, OR7E117P, FARSBP1, NDUFB9P2, AC138517.6, RP11-365O16.5, RP11-744D14.1, KIAA1143, CDK20, MTND4P13,
CBX3P5, TERF1P1, PPATP1, CDC42P1, USP41P, ENO1P4, KRTAP4-1, AP000866.1, SETP11, PIBF1, ABCA11P, RPL31P7, ZFP30, RP11-204E4.4, CEP44, AC023128.2, OR4A14P, HMGXB4, TMEM81, HNRNPCP8, TBC1D19, ZNF391, CPLANE1, RP11-927P21.5, TRIM36,
RPS4XP1, SETP22, RP11-397P13.6, HNRNPA1P37, ZCCHC9, DRC10, RP11-102M11.1, CTAGE11P, HORMAD1, FASTKD2, PRSS27, RP11-302F12.2, LSMEM1, GPX1P2, TSPAN2, ZNF92, MPHOSPH8, RP11-1217F2.9, SLC22A4, CDCA3, NTSR2, UCHL5, RP11-56B16.2, ARMH3, AC126544.4,
RPS3AP39, TTBK2, RPL12P4, GCNT7, E2F6P4, RP3-511B24.5, MED6, GSX2, RP5-1132H15.3, PINX1, NPM1P50, HDAC2, DUTP2, ZNF670, RP11-365D23.4, RP6-24A23.6, RPL17P20, SMIM20, RP11-526D8.11, PSEN1, AC139103.1, DCTN6, SCG3, MTA3, ZNF37A,
HNRNPA1P36, RP11-39E3.5, RP11-288H12.3, UBTFL9, RP11-478C6.2, NDE1, RP11-456P18.2, ARL15, RIOK2, CTC-512J12.7, ZSCAN12P1, CTD-2542C24.14, ANAPC4, AADAT, CEP162, H3P26, CIRSR, SOCS6, RPL21P129, PSMD10P1, LRR1, RP11-525E9.1, RP9P, FANCB, RP11-382H24.2,
RPS4XP13, BLZF1, MTND4P26, HOXD10, CYP3A7-CYP3A51P, TRIM26BP, IMMP1LP1, CNTLN, POLR3F, HNRNPA1P43, OR7E13P, HIGD1AP9, SETP3, RP11-252O18.3, PPM1AP1, ETV3L, ALG1L12P, TAS2R19, AJ239321.3, RP11-707O23.5, RP11-108M12.2, MTND6P32, RPL5P17, AC133965.1, RAC1P5,
ASTE1, RPS3AP33, NUDT11, RP11-193I22.2, CCDC30, SLC25A52, TAS2R63P, CTC-463N11.1, SLC9A7, CHSY1, ZNF137P, HNRNPDP1, RP11-1H15.1, ELAC1, MTND3P12, RP11-9D8.1, SETP20, RP11-260A9.1, RP11-109M19.4, POPDC1, RP11-259P15.4, RP11-177C12.1, C9orf152, RP11-616M17.1, ZBTB26,
RP11-810F22.1, HNRNPA1P52, NPM1P32, ZC3H15, ENTREP2, EIF2S2P2, SLC67A1-AS, PIN4P1, MRPS18A, VSX2, EEF1A1P31, RP11-531F16.3, ICE2, RFWD3, DDX27, CDC42BPG, CHD9, ELL3, RPS3AP32, POLR1F, RPS15AP10, ERMN, C3orf49, ZCCHC10, RRN3
